Organism: Homo sapiens
Source: Enrichr library CellMarker 2024
Set type: marker genes of a cell type
Resource: http://bio-bigdata.hrbmu.edu.cn/CellMarker/

Genes (11):
- CD14 (CD14 molecule)
- CD33 (CD33 molecule)
- CD44 (CD44 molecule (IN blood group))
- CD63 (CD63 molecule)
- CEACAM8 (CEA cell adhesion molecule 8)
- ENPP3 (ectonucleotide pyrophosphatase/phosphodiesterase 3)
- FCGR3A (Fc gamma receptor IIIa)
- FCGR3B (Fc gamma receptor IIIb)
- FUT4 (fucosyltransferase 4)
- IL3RA (interleukin 3 receptor subunit alpha)
- PTPRC (protein tyrosine phosphatase receptor type C)

Set: Granulocyte Peripheral Blood Human
